Disease: combined oxidative phosphorylation deficiency 19
Species: Danio rerio
Database: Alliance of Genome Resources disease annotations
Description: A combined oxidative phosphorylation deficiency that has material basis in homozygous or compound heterozygous mutation in the LYRM4 gene on chromosome 6p25.1.
Identifier: DOID:0111476
Synonyms: COXPD19; LYRM4-related condition; severe neonatal lactic acidosis due to NFS1-ISD11 complex deficiency
Parent terms: is a autosomal recessive disease; is a combined oxidative phosphorylation deficiency
Evidence codes: IEA electronic annotation

Associated genes (1):
- lyrm4a (LYR motif containing 4 a): implicated via orthology, IEA based on LYRM4 (Hsa)
